GO term: fructose metabolic process
Species: Saccharomyces cerevisiae S288C
Database: Gene Ontology annotations
Description: The chemical reactions and pathways involving fructose, the ketohexose arabino-2-hexulose. Fructose exists in a open chain form or as a ring compound. D-fructose is the sweetest of the sugars and is found free in a large number of fruits and honey.
Identifier: GO:0006000
Synonyms: fructose metabolism
Parent terms: is a hexose metabolic process
Child terms with annotated genes: fructose catabolic process (2); fructose biosynthetic process (3)
Aspect: biological process
Evidence codes: IEA electronic annotation; IMP mutant phenotype

Genes annotated directly (2):
- HXK1 (hexokinase 1): involved in, IMP PMID:6300872; IEA
- HXK2 (hexokinase 2): involved in, IMP PMID:6300872; IEA

Further genes annotated to more specific terms (3):
XYL2, SOR2, SOR1
